Disease: Chronic Mesangial Proliferative Glomerulonephritis
Species: Homo sapiens
Database: Rat Genome Database disease ontology annotations
Description: Chronic inflammation of the renal glomeruli characterized histologically by proliferation of MESANGIAL CELLS and increase in the MESANGIAL EXTRACELLULAR MATRIX.
Identifier: DOID:9005665
Synonyms: Chronic nephritic syndrome, diffuse mesangial proliferative glomerulonephritis; PGN - Chronic mesangial proliferative glomerulonephritis
Parent terms: is a mesangial proliferative glomerulonephritis
Child terms with annotated genes: membranoproliferative glomerulonephritis (38)
Evidence codes: ISO sequence orthology

Genes annotated directly (2):
- CX3CL1 (C-X3-C motif chemokine ligand 1): ISO PMID:12028445
- CX3CR1 (C-X3-C motif chemokine receptor 1): ISO PMID:12028445

Further genes annotated to more specific terms (38):
PFN1, TLR4, TLR2, FOXF1, FN1, TLR8, CFB, CCL2, SOX18, CXCR1, TLR1, TGFBR2, ALB, SPARC, CDKN1B, CFI, CFH, TSLP, TLR6, IL1B, TLR5, CDK2, MYOC, ANGPT2, C1QA,
DGKE, PRF1, EP300, EDN1, CCN2, INF2, PON1, TLR9, CCR6, F5, C3, CFHR5, TLR7
